SULFORAPHANE
Homo sapiens, Probes & Drugs

Targets (9):
- RORC (RAR related orphan receptor C): biochemical pActivity 5.5
- MAFK (MAF bZIP transcription factor K): biochemical pActivity 4.8
- KEAP1 (kelch like ECH associated protein 1): cellular pActivity 6.06
- BACH1 (BTB domain and CNC homolog 1): biochemical pActivity 4.8
- NOS2 (nitric oxide synthase 2): cellular pActivity 6.4
- PTGS2 (prostaglandin-endoperoxide synthase 2): biochemical pActivity 5.2
- NFE2L2 (NFE2 like bZIP transcription factor 2): cellular pActivity 5.99
- MIF (macrophage migration inhibitory factor): covalent; biochemical pActivity 5.66; cellular pActivity 5.66
- EGFR (epidermal growth factor receptor): cellular pActivity 5.05
